Relations of Homo sapiens PDGFC in MSigDB transcription factor motif sets, through Pathway Commons

PDGFC has its expression controlled by ALX1; CBFA2T2; CBFA2T3; CEBPB; EBF2; FOXF2; HOXA9; IRF1; IRF2; IRF7; LEF1; MECOM; MEIS1; PITX2; POU2F1; POU3F2; RUNX1; TRAF4; VDR; ZEB1.